Organism: Homo sapiens
Source: MSigDB 2026.2.Hs, Human Phenotype Ontology

Members (18):
- FREM2 (FRAS1 related extracellular matrix 2)
- MBTPS2 (membrane bound transcription factor peptidase, site 2)
- LAMB3 (laminin subunit beta 3)
- MED12 (mediator complex subunit 12)
- GRIP1 (glutamate receptor interacting protein 1)
- WNT4 (Wnt family member 4)
- FAAP100 (FA core complex associated protein 100)
- PLEC (plectin)
- MKS1 (MKS transition zone complex subunit 1)
- ROBO1 (roundabout guidance receptor 1)
- ITGA6 (integrin subunit alpha 6)
- LAMA3 (laminin subunit alpha 3)
- CC2D2A (coiled-coil and C2 domain containing 2A)
- PPFIA3 (PPFI scaffold protein A3)
- ITGB4 (integrin subunit beta 4)
- CCNQ (cyclin Q)
- ALG9 (ALG9 alpha-1,2-mannosyltransferase)
- LAMC2 (laminin subunit gamma 2)

Set: HP_APLASIA_HYPOPLASIA_OF_THE_BLADDER
Aplasia/Hypoplasia of the bladder. Absence or underdevelopment of the urinary bladder. [https://orcid.org/0000-0002-0736-9199]
Exact source: HP:0010476
